Organism: Mus musculus
Source: Enrichr library MGI Mammalian Phenotype 2017
Set type: genes associated with a phenotype

Genes (26):
- B4galt1 (UDP-Gal:betaGlcNAc beta 1,4- galactosyltransferase, polypeptide 1)
- Cav1 (caveolin 1, caveolae protein)
- Ccnd1 (cyclin D1)
- Chuk (conserved helix-loop-helix ubiquitous kinase)
- Csf1 (colony stimulating factor 1 (macrophage))
- Csf1r (colony stimulating factor 1 receptor)
- Esr2 (estrogen receptor 2 (beta))
- Gja1 (gap junction protein, alpha 1)
- Gsn (gelsolin)
- Id2 (inhibitor of DNA binding 2)
- Il13 (interleukin 13)
- Il4 (interleukin 4)
- Lif (leukemia inhibitory factor)
- Mybl1 (Myb proto-oncogene like 1)
- Neurl1a (neuralized E3 ubiquitin protein ligase 1A)
- Nrg1 (neuregulin 1)
- Pgr (progesterone receptor)
- Pin1 (peptidyl-prolyl cis/trans isomerase, NIMA-interacting 1)
- Rln1 (relaxin 1)
- Sirt1 (sirtuin 1)
- Stat5a (signal transducer and activator of transcription 5A)
- Stat6 (signal transducer and activator of transcription 6)
- Tnfrsf11a (tumor necrosis factor receptor superfamily, member 11a, NFKB activator)
- Tnfsf11 (tumor necrosis factor (ligand) superfamily, member 11)
- Ube3a (ubiquitin protein ligase E3A)
- ZNF613

Set: MP:0006269 abnormal mammary gland growth during pregnancy
